# 12101121

Organism: Arabidopsis thaliana
Source: miEAA, miRBase Pubmed precursor

microRNAs (37):
- ath-MIR158a
- ath-MIR165b
- ath-MIR167b
- ath-MIR166a
- ath-MIR160a
- ath-MIR156a
- ath-MIR156b
- ath-MIR157d
- ath-MIR160b
- ath-MIR162a
- ath-MIR160c
- ath-MIR157b
- ath-MIR166g
- ath-MIR169a
- ath-MIR162b
- ath-MIR156d
- ath-MIR156e
- ath-MIR167a
- ath-MIR164a
- ath-MIR159a
- ath-MIR156f
- ath-MIR166c
- ath-MIR168b
- ath-MIR166e
- ath-MIR170
- ath-MIR157c
- ath-MIR166d
- ath-MIR166b
- ath-MIR171a
- ath-MIR161
- ath-MIR156c
- ath-MIR165a
- ath-MIR157a
- ath-MIR163
- ath-MIR166f
- ath-MIR164b
- ath-MIR168a
